# Cancer cell, Peripheral blood, Melanoma (circulating)

Organism: Homo sapiens
Source: CellMarker 2.0
Tissue: Peripheral blood
Condition: Melanoma (circulating)

Marker genes (4):
- MCAM (melanoma cell adhesion molecule): experiment (PMID 22978632, 24915896)
- ABCB5 (ATP binding cassette subfamily B member 5): experiment (PMID 22978632, 24915896)
- CSPG4 (chondroitin sulfate proteoglycan 4): reported as MCSP; experiment (PMID 22978632, 24915896)
- NGFR (nerve growth factor receptor): reported as CD271; experiment (PMID 22978632, 24915896)

Cell Ontology: CL:0001064
Papers: Evaluation of a multi-marker immunomagnetic enrichment assay for the quantification of circulating melanoma cells. Journal of translational medicine 2012 (PMID 22978632) | Monitoring changes in circulating tumour cells as a prognostic indicator of overall survival and treatment response in patients with metastatic melanoma. BMC cancer 2014 (PMID 24915896)
